ZNF316 (zinc finger protein 316)
Homo sapiens, ChEA3 tissue library, all tissues

Content: genes co-expressed with the factor in samples of this tissue

Co-expressed genes (300):
TMEM259, INPPL1, ANAPC2, FBRS, ZNF865, EML3, CIC, PPP1R9B, REXO1, GAK, SNRNP70, SBF1, NEURL4, OGFR, INTS1, LENG8, UPF1, GNB2, PPP1R12C, TAOK2, CLCN7, MYO9B, SCAF1, SBNO2, ZMIZ2,
CSNK1G2, CLASRP, WDR81, DCAF15, PPP6R1, DNM2, SF1, USF2, AKT1, SEPTIN9, FBXL19, GRK2, ZSWIM8, ERF, TYK2, PRR12, ATXN2L, SUN2, XAB2, TAF1C, DENND4B, SGSM2, MINK1, U2AF2, EHBP1L1,
ATXN7L3, KMT2B, HDAC10, BAG6, ARAP1, SCRIB, MAN2C1, ABHD17A, DGKQ, TNRC18, WDTC1, MLLT6, CENPB, NUMA1, NCOR2, KDM5C, ENGASE, CAPN15, PBX2, CSK, ARHGEF2, PLEKHM2, FBRSL1, MAPKAPK2, SYMPK,
TNK2, TEPSIN, ARHGEF1, PACS1, RAPGEF1, SRRM2, RAB35, NOP53, PHRF1, MAFK, CHD3, SH2B1, TNFRSF14, NBEAL2, MIB2, MOGS, REPIN1, PKD1P1, MAPK8IP3, GRINA, LRCH4, SH3BP1, PNPLA6, RXRA, POLRMT,
PRRC2A, RALGDS, PCNX3, PARP10, KLF16, BTBD2, PIEZO1, CPSF1, MAZ, TGFB1, TCIRG1, AMDHD2, SLC4A2, TRAPPC14, NDOR1, MLLT1, ARFGAP1, MTA1, AP5B1, SDF4, RARA, ULK1, SIN3B, GAA, SMG5,
CRTC2, RP11-958N24.1, CTDSP1, USP19, STRN4, HDAC7, ZNF598, AP5Z1, APH1A, KLF13, TRABD, PLXNB2, ZNF787, ACAP3, GRK6, SART1, PPP6R2, FBXL6, MGRN1, BCL9L, KDM2A, ACIN1, TLE5, MAP3K11, FAM53B,
MEF2D, SH3GLB2, NPEPL1, SUPT5H, PTPN23, SLC38A10, ATP13A1, STAT6, EEF1D, LMF2, PKN1, GNAI2, ARHGAP4, PITPNM1, ZNF710, MED25, DNAJC5, DGKZ, AKAP8L, NELFB, SF3A2, INO80E, PGAP6, RUSF1, ABCA7,
CCAR2, CLUH, PRKCSH, ARHGEF18, RPS6KA4, STK40, MXD4, HNRNPUL1, VPS37C, FMNL1, AXIN1, FAM193B, DPP7, NUCB1, CYTH1, MED15, SETD1A, ELF4, SUPT6H, EFHD2, TFE3, VASP, RHOT2, KDM6B, CICP14,
SH3BP5L, MBD6, VPS51, RNF44, SKI, AP3D1, CHMP4B, ARHGAP45, RIPOR1, HSF1, MGAT1, GIT1, TMC6, CUL9, UBTF, DUS1L, GATAD2A, KHSRP, TBC1D9B, DOT1L, NFKB2, IRAK1, GMIP, ZC3H7B, LRP10,
MROH1, NACC1, CNOT3, ISY1-RAB43, ATG2A, DHX34, ZDHHC8, MAN2B1, KAT2A, SLC2A4RG, ATN1, KIFC2, KHNYN, BCL3, PPAN-P2RY11, CABIN1, BAHD1, UNC93B1, CAMTA2, LDB1, ANKRD52, INF2, TSC22D4, SEC16A, CMTR1,
SZRD1, STK11, TUBGCP6, FURIN, DVL3, CCDC88B, SNAPC4, TATDN2, MARK2, EEF2, NADK, RAB1B, KDM4B, GSK3A, SLC12A9, ZNF777, CEP170B, MAP2K2, ARHGEF11, POM121, RAI1, FLII, MAP7D1, CHPF2, CPSF7,
PIP5K1C, RNF166, ANXA11, SH2B2, SRCAP, PRKACA, LZTS2, PFKL, RAVER1, TPCN1, CTDNEP1, SELENOO, ESRRA, MKNK2, HIRA, TBC1D10B, ZNF592, ARL8A, HNRNPUL2, CHERP, HNRNPL, PLCG1, DHX38, MAP2K7, NOP9
